microRNA set: Katnbl1
Species: Mus musculus
Database: miEAA, miRTarBase mature

microRNAs (4):
mmu-miR-136-5p, mmu-miR-181a-5p, mmu-miR-324-3p, mmu-miR-340-5p
